# single-stranded DNA binding (GO:0003697)

Organism: Rattus norvegicus
Source: miEAA, GO Annotations indirect mature

microRNAs (2):
rno-miR-450a-5p, rno-miR-141-3p
